Organism: Homo sapiens
Source: miEAA, miRWalk GO mature

microRNAs (88):
- hsa-let-7b-5p
- hsa-let-7c-5p
- hsa-let-7f-5p
- hsa-miR-1-3p
- hsa-miR-103a-3p
- hsa-miR-106b-3p
- hsa-miR-10a-5p
- hsa-miR-1180-3p
- hsa-miR-122-5p
- hsa-miR-1229-3p
- hsa-miR-124-3p
- hsa-miR-125a-5p
- hsa-miR-125b-5p
- hsa-miR-1260b
- hsa-miR-128-3p
- hsa-miR-1296-5p
- hsa-miR-1301-3p
- hsa-miR-149-5p
- hsa-miR-15a-5p
- hsa-miR-15b-5p
- hsa-miR-16-5p
- hsa-miR-17-3p
- hsa-miR-17-5p
- hsa-miR-181d-5p
- hsa-miR-186-5p
- hsa-miR-18a-3p
- hsa-miR-193b-3p
- hsa-miR-195-5p
- hsa-miR-196a-5p
- hsa-miR-196b-5p
- hsa-miR-19b-3p
- hsa-miR-204-5p
- hsa-miR-20a-3p
- hsa-miR-20a-5p
- hsa-miR-21-5p
- hsa-miR-214-3p
- hsa-miR-22-3p
- hsa-miR-222-3p
- hsa-miR-23a-3p
- hsa-miR-23b-3p
- hsa-miR-24-3p
- hsa-miR-25-3p
- hsa-miR-26b-5p
- hsa-miR-27b-3p
- hsa-miR-296-3p
- hsa-miR-29b-2-5p
- hsa-miR-29c-3p
- hsa-miR-30a-5p
- hsa-miR-30c-5p
- hsa-miR-3177-3p
- hsa-miR-320a-3p
- hsa-miR-320b
- hsa-miR-324-3p
- hsa-miR-324-5p
- hsa-miR-331-3p
- hsa-miR-335-5p
- hsa-miR-342-3p
- hsa-miR-342-5p
- hsa-miR-346
- hsa-miR-34a-5p
- hsa-miR-365a-3p
- hsa-miR-378a-3p
- hsa-miR-378a-5p
- hsa-miR-421
- hsa-miR-423-5p
- hsa-miR-425-3p
- hsa-miR-484
- hsa-miR-501-5p
- hsa-miR-589-5p
- hsa-miR-615-3p
- hsa-miR-644a
- hsa-miR-652-3p
- hsa-miR-671-5p
- hsa-miR-744-5p
- hsa-miR-760
- hsa-miR-766-3p
- hsa-miR-769-3p
- hsa-miR-769-5p
- hsa-miR-877-3p
- hsa-miR-877-5p
- hsa-miR-92a-3p
- hsa-miR-92b-3p
- hsa-miR-92b-5p
- hsa-miR-93-3p
- hsa-miR-93-5p
- hsa-miR-96-5p
- hsa-miR-98-5p
- hsa-miR-99b-5p

microRNA set: GO0006094 gluconeogenesis
